Organism: Homo sapiens
Source: DisGeNET, all sources
Class: Disease or Syndrome

Score 0.1 to 0.3 (1):
PRNP

Score below 0.1, mostly text-mined (13):
- GH1 (growth hormone 1)
- AQP4 (aquaporin 4)
- C4BPA (complement component 4 binding protein alpha)
- GPI (glucose-6-phosphate isomerase)
- GSS (glutathione synthetase)
- PRKN (parkin RBR E3 ubiquitin protein ligase)
- SOD2 (superoxide dismutase 2)
- PRDX2 (peroxiredoxin 2)
- ABCB6 (ATP binding cassette subfamily B member 6 (LAN blood group))
- MGRN1 (mahogunin ring finger 1)
- CARD14 (caspase recruitment domain family member 14)
- MUL1 (mitochondrial E3 ubiquitin protein ligase 1)
- CBLL2 (Cbl proto-oncogene like 2)

Disease: Spongiform encephalopathy
UMLS: C4281802
